microRNA set: GO0030890 positive regulation of b cell proliferation
Species: Homo sapiens
Database: miEAA, miRWalk GO mature

microRNAs (120):
- hsa-let-7a-5p
- hsa-let-7b-5p
- hsa-let-7c-5p
- hsa-let-7d-5p
- hsa-let-7e-5p
- hsa-let-7f-5p
- hsa-let-7g-5p
- hsa-let-7i
- hsa-let-7i-5p
- hsa-miR-1-3p
- hsa-miR-103a-3p
- hsa-miR-106a-5p
- hsa-miR-106b-5p
- hsa-miR-10b-5p
- hsa-miR-122-5p
- hsa-miR-1229-3p
- hsa-miR-124-3p
- hsa-miR-125a-5p
- hsa-miR-125b-5p
- hsa-miR-1260b
- hsa-miR-127-3p
- hsa-miR-128-3p
- hsa-miR-132-3p
- hsa-miR-136-5p
- hsa-miR-143-3p
- hsa-miR-145-5p
- hsa-miR-146a-5p
- hsa-miR-146b-5p
- hsa-miR-148a-3p
- hsa-miR-149-5p
- hsa-miR-153-3p
- hsa-miR-155-5p
- hsa-miR-15a-5p
- hsa-miR-15b-5p
- hsa-miR-16-5p
- hsa-miR-17-5p
- hsa-miR-181a-5p
- hsa-miR-181b-5p
- hsa-miR-181c-5p
- hsa-miR-181d-5p
- hsa-miR-182-5p
- hsa-miR-184
- hsa-miR-186-5p
- hsa-miR-192-5p
- hsa-miR-193b-3p
- hsa-miR-195-5p
- hsa-miR-196b-5p
- hsa-miR-200b-3p
- hsa-miR-200c-3p
- hsa-miR-204-5p
- hsa-miR-208a-3p
- hsa-miR-208b-3p
- hsa-miR-20a-5p
- hsa-miR-20b-5p
- hsa-miR-21-5p
- hsa-miR-215-5p
- hsa-miR-221-3p
- hsa-miR-223-3p
- hsa-miR-224-5p
- hsa-miR-24-2-5p
- hsa-miR-26b-5p
- hsa-miR-28-5p
- hsa-miR-296-3p
- hsa-miR-296-5p
- hsa-miR-298
- hsa-miR-299-5p
- hsa-miR-29a-3p
- hsa-miR-29b-3p
- hsa-miR-29c-3p
- hsa-miR-302a-3p
- hsa-miR-30b-5p
- hsa-miR-320a-3p
- hsa-miR-335-5p
- hsa-miR-339-5p
- hsa-miR-33a-5p
- hsa-miR-340-5p
- hsa-miR-342-3p
- hsa-miR-345-5p
- hsa-miR-34a-5p
- hsa-miR-34b-3p
- hsa-miR-34b-5p
- hsa-miR-34c-5p
- hsa-miR-363-3p
- hsa-miR-365a-3p
- hsa-miR-372-3p
- hsa-miR-374b-5p
- hsa-miR-375-3p
- hsa-miR-423-3p
- hsa-miR-429
- hsa-miR-449a
- hsa-miR-451a
- hsa-miR-454-5p
- hsa-miR-484
- hsa-miR-486-5p
- hsa-miR-503-5p
- hsa-miR-505-5p
- hsa-miR-515-3p
- hsa-miR-519a-3p
- hsa-miR-519b-3p
- hsa-miR-519c-3p
- hsa-miR-519d-3p
- hsa-miR-519e-3p
- hsa-miR-520a-3p
- hsa-miR-520b-3p
- hsa-miR-520h
- hsa-miR-572
- hsa-miR-615-3p
- hsa-miR-630
- hsa-miR-639
- hsa-miR-654-3p
- hsa-miR-657
- hsa-miR-7-5p
- hsa-miR-744-5p
- hsa-miR-769-5p
- hsa-miR-9-5p
- hsa-miR-92a-3p
- hsa-miR-93-5p
- hsa-miR-942-5p
- hsa-miR-96-5p
- hsa-miR-98-5p
